Organism: Macaca mulatta
Source: Gene Ontology annotations
Aspect: molecular function
Evidence codes: IBA biological aspect of ancestor

Genes annotated directly (1):
- PTGIR: enables, IBA

GO term: prostacyclin receptor activity
Combining with prostacyclin (PGI(2)) to initiate a change in cell activity.
Identifier: GO:0016501
Synonyms: PGI(2) receptor activity; prostaglandin I receptor activity
Parent terms: is a prostaglandin receptor activity
